# oligosaccharide metabolic process

Organism: Candida tropicalis MYA-3404
Source: Gene Ontology annotations
Aspect: biological process
Evidence codes: IEA electronic annotation

The chemical reactions and pathways involving oligosaccharides, molecules with between two and (about) 20 monosaccharide residues connected by glycosidic linkages.

Genes annotated directly (2):
- CTRG_00464 (uncharacterized protein): acts upstream of or within, IEA
- CWH41 (Cwh41p): acts upstream of or within, IEA

Further genes annotated to more specific terms (9):
- TPS1 (alpha,alpha-trehalose-phosphate synthase (UDP-forming) TPS1)
- ATC1 (alpha,alpha-trehalase)
- SNF1 (AMP-activated serine/threonine-protein kinase catalytic subunit)
- TPS3 (trehalose 6-phosphate synthase/phosphatase complex subunit)
- MAL2 (oligo-1,6-glucosidase IMA1)
- TPS2 (trehalose-phosphatase)
- UGP1 (UTP glucose-1-phosphate uridylyltransferase)
- SUC1 (transcription factor)
- NTH1 (alpha,alpha-trehalase NTH1)

Identifier: GO:0009311
Synonyms: oligosaccharide metabolism
Parent terms: is a carbohydrate metabolic process
Child terms with annotated genes: disaccharide metabolic process (9); oligosaccharide biosynthetic process (4); oligosaccharide catabolic process (5)
